# FADU_UPPER_AERODIGESTIVE_TRACT

Organism: Homo sapiens
Source: Harmonizome dataset CCLE Cell Line Proteomics
Set type: cell line
Association: gene-cell line associations by differential expression of genes across cell lines
Measurement: protein expression by mass spectrometry

Hypopharynx Squamous Cell Carcinoma cell line (Cancer Cell Line Encyclopedia)

Genes (333):
CD320 LMAN2L TWNK MTFP1 RPP38 ADAT3 PDZK1 MCUR1 SMYD5 RMDN2 STX3 SMPDL3B KMT2B TAP2 TUBGCP3 PEX1 EXOC2 PPP1R14C MMAA ABCB6 PUS10 SEC61B TXNIP GNAO1 EXOC6B
TENT4B HFE HMGA2 EMP3 RAD9A URB1 PSMF1 TRAPPC13 GNG7 DHX38 ODR4 ELP2 MTF2 TTC28 PPP2R5C NCLN ARHGAP42 INTS7 PPAN MRPL34 PARP2 DHX37 EIF3M DARS1 URB2
GBA1LP C18orf32 SYNRG MAN2A2 RNF166 FYB1 PAPSS2 ACAP3 CHUK TRAPPC10 HPS4 GPR108 MLPH RNF5 ECHS1 PI4KAP2 CCT3 CARM1 SIGMAR1 PMM1 RAP2C ALDH1B1 F8A1 TMX2 MORF4L1
CASK MTCH1 PIEZO1 GABARAPL1 FSCN1 MRPL19 XPC GPAA1 EVI5 LMO7 COPG1 DMD DLD GNAQ CORO7 SS18L2 BAG3 DUT SLF2 NUDT5 GATA2 MEN1 CROCC MED22 EXOC5
CRBN CXXC1 STK32C NUDT2 FAM219A PLCG2 ARID1A TMEM205 AFG2A DUSP22 ERLEC1 TNFRSF10B ARHGAP30 PI4KA KDSR ALCAM DHX36 ANO6 ARHGAP27 HCK COG3 DUSP4 LDHB ACOT8 LANCL1
IRAG2 TMCO6 HACD2 TRIM27 FURIN PABPC1 MICU1 NEK6 FKBP4 LGALS9C GXYLT1 IRF2BPL DDIT3 TCHH SLC6A6 GARRE1 DNAJC12 FGD6 SPP1 NEFM PTPN2 SAMM50 SACK1H RAB35 ACTR8
SRD5A3 MBIP LONP2 CHERP BMS1 TMED10 COPS6 CDK2 PUM3 DNAJC19 MLEC TTLL12 ATIC LRP8 MAST4 CEMIP2 ATP13A1 EIF4E2 SELENOT AHSG HEXB MICALL1 ACTN4 VPS52 FDXR
NFU1 EPHX2 PI4K2A ZNF800 RPL7L1 ENPP1 RTF1 SDHC AKR1A1 AARS1 CCN3 SACS CDH13 STX8 GTF2H1 BID SMARCE1 TEX2 YY1AP1 KIFC3 ANXA6 SURF4 RMDN3 DCPH1 EIF3L
MACF1 DDX20 ORC3 MTHFD2 IRF2BP2 PPP3R2 EHD3 RPS27L WDCP ZKSCAN4 PFKP RBM45 DICER1 TNFAIP8 RASA1 RPL29 NUTF2 MAP3K1 CDC42EP2 KDM4A MBNL1 SLC11A2 FH LRIG2 TESC
FZD2 PRELID1 MPHOSPH9 NAA50 NUP35 SCAMP4 NCAPD3 HK2 STRIP1 SARDH RBL1 SUPV3L1 PHF14 UBE2E2 SF3A2 RPP14 AGTRAP CSNK1E POF1B SCD5 ANP32E MAP4K4 FBXO11 SBF2 GATAD1
MON1B ELF4 PIAS2 BTN3A3 PGPEP1 DNAJC11 YWHAB RHOBTB3 SLC25A1 ALDH6A1 WDR70 ELAVL1 POLR3C ALDH7A1 RPL4 GNG10 APOOL LARP4B ZCCHC7 FASTKD1 ETFRF1 ATP6V1H RACK1 MLH1 HNRNPR
ETFDH STXBP3 RASAL3 PPDPF FRMD4A ATP7A IGSF8 CLMN RNF123 ITM2C TMEM14C GNL2 LTB4R2 TFIP11 NSA2 LDLRAP1 MYH3 STAU2 ERCC2 TMEM63A CD14 JARID2 HLA-DPA1 NUSAP1 ALPP
TMEM141 ATP2B4 SNRPD1 PHF1 HM13 MTA2 IGF1R MARCKSL1 NDUFS7 PABPN1 KIF5B PPFIBP1 EIF5 ACSL3 MARK3 ERBB4 MYORG ARHGEF11 TAF6L CLPTM1L ORC5 KDM5C SERINC1 ATP1A4 PPP3CA
CCDC167 RBBP4 ANTXR1 AFG1L SF3B4 HCLS1 CD81 RNF185

Link: https://depmap.org/portal/cell_line/FADU_UPPER_AERODIGESTIVE_TRACT
